Curated Gene Ontology annotations of one organism
Evidence codes: ISS sequence or structural similarity

mitochondrial inner membrane (cellular component, GO:0005743)
- MT-CYB (Cytochrome b): located in, ISS

Organism: Candoia carinata
